Transcription factor: ZNF541 (zinc finger protein 541)
Species: Homo sapiens
Database: ChEA3 tissue library, adipose
Content: genes co-expressed with the factor in samples of this tissue

Co-expressed genes (300):
CALB2, QDPR, BTBD6, COX7A1, MARCHF2, CCDC107, RHOXF1, CYSTM1, RBP4, COMMD7, FAH, CRYAB, RARRES2, GLYAT, PPP1R1A, GTF3A, PLPP1, FAM241B, ACOT4, ACAT1, S100B, ATP5PF, METTL5, MGST2, DHRS12,
CTA-242H14.1, POLR3GL, INPP5K, COPRS, KLF14, SBDS, HINT2, GSTK1, RMDN3, VEGFB, MYEOV, PLAAT3, ALDOC, ZBED11, SVBP, SELENOW, SOD1, GPX4, SNAPIN, PPA1, MSRB2, AK2, COX4I2, SNCG, ICAM2,
SSU72, PGCKA1, MT-CO2, PPCS, ATP6V0E2, SURF1, LSM3, TMEM205, MMP28, MT-ND3, POLR2J, PYGL, CPNE2, FBXW4, OCEL1, LGALS3, TUSC2, UNC119, TMEM254, AIFM2, CHMP2A, LYRM9, ATP5MG, HSPB2, DMTN,
SNN, GATA3, RAB9A, TOMM6, HOXA10, TSPAN15, BLVRA, RAB6B, FAM120AOS, NIPSNAP2, MT-CO3, IDNK, ALAD, PYROXD2, TMEM37, IDH3A, TLE2, SNX3, GPX1, SUCLG1, SLC2A8, ACBD4, NMB, EIF4EBP3, RP11-178C3.1,
SEL1L2, HEPN1, TMEM14B, RNF130, COX4I1, RP11-54D18.2, NMNAT3, COX6C, IFNGR2, DDAH2, MMP24OS, NDUFB4, ADRA2A, HIBADH, CCDC12, MYOC, MTIF3, CIB2, RGCC, PNPLA4, HMCES, PMVK, GNG11, TMEM230, TNFSF12,
ATP5PO, CISD3, VTI1B, C2orf76, PNMA8B, FUNDC2, BLOC1S1, NDUFA8, MRPL24, TIMM10, TMEM218, BCAP31, ECH1, PFDN1, FAM228A, TMIE, MKKS, SLC29A1, AKR1C3, DEFB103B, CSTA, MAP2K1, DEFB103A, SMDT1, SLC66A3,
SSC4D, USF2, AKR1C2, STX8, MTHFS, MOB2, PLAAT1, PCOLCE2, STRADB, SLC25A28, NTAN1, AIG1, FLOT1, ADIRF, AVP, EIF3K, OXCT1, ISCU, BCL7B, SYNGR2, LEP, C1orf115, CLEC2L, M1AP, ITPK1,
GABARAPL2, DCTN6, CYMP, PET100, SH3BGR, MSRA, DGAT1, HSPA12A, MT-ATP6, ZCRB1, GYPC, MAOB, B3GALT4, SAP18, DYNLRB1, ACAA1, C18orf32, PARL, ATP23, RAMP3, FATE1, ABHD14B, ALDH5A1, WDR83OS, POMC,
MGST1, NEDD8, NXNL1, RDH5, CLEC14A, PJA1, ITM2A, FAM89A, MYZAP, EPHX1, P2RX6P, HSPB7, TSTD1, MGLL, APLNR, LAMTOR5, MBD2, VAMP5, NDUFA1, RAMP2, HMGN3, EPHX2, HORMAD2, AKIRIN2, COX17,
NDN, PLAC9, S100A1, CRYBB1, FAIM, TRAPPC3, HOXC12, CD40, CKLF, NDRG2, FN3KRP, ZNF385A, ECHS1, ECRG4, CNPPD1, COMMD6, AF186192.5, PHYH, CTD-2290P7.1, POU2AF3, NDUFC1, POLR2K, USE1, SDR39U1, SOWAHA,
NME4, CRIP1, TMEM220, FAM178B, LAMB3, SRP14, AMZ2, CHCHD4, CHCHD10, VPS29, IRX6, CZIB, CES1, SUB1, DBX2, PEF1, IAH1, BLCAP, PSMG2, MANBAL, NPY5R, CEBPA, MIF4GD, TMEM14C, PRDX3,
TLE5, DHFR, ARLN, MRPL20, PVALEF, TTC1, RNF167, DECR2, GPN3, HRCT1, SGCG, SELENBP1, PIGP, BHMT2, DYNLL1, PARK7, ECSCR, WWOX, ZMYND12, GDF10, TMEM140, RWDD1, AGPAT2, YBX2, UBL5
